Organism: Homo sapiens
Source: Enrichr library Rummagene transcription factors
Set type: gene sets mined from supplementary tables of open-access papers
Resource: https://rummagene.com/

Genes (412):
ABCD1, ABO, ABTB3, ACSL5, ACSM3, ADAMTS13, ADAMTS14, ADCY9, ADHFE1, ADSS1, AFAP1L1, AFAP1L2, AIF1L, ALG10, ALG10B, ALPK3, ANKRD34B, ANO7, AP1M2, APBB1IP, APOL6, ARHGAP26, ARHGAP27, ARHGEF5, ATAD3A,
ATAD3B, ATAD3C, ATP7B, ATP8A2, ATXN7L1, AZGP1, B3GNT4, B4GALNT3, BAIAP2L2, BCL9, BCLAF3, BCORL1, BEAN1, BEX1, BEX2, BMP2, BMP8A, BMP8B, BUB1B-PAK6, CACNA1H, CAPN3, CARMIL1, CBLN3, CCDC154, CD40,
CD74, CDH22, CDHR3, CELSR2, CFAP107, CHD7, CHMP4C, CHRM3, CHST15, CLEC18A, CLEC18B, CLEC18C, CLEC4E, CLEC4F, CLSTN2, CPNE8, CSF2, CTC1, CTSF, CTSH, CUL9, CYP2S1, CYP3A5, CYS1, CYSRT1,
DAGLA, DCDC2, DENND2A, DNAAF4, DNAH5, DNAI4, DSC2, DTX4, DZANK1, EBI3, EEPD1, EFHD1, EFNB1, EHHADH, ELF3, ELOVL7, EME2, EMX2, ENTPD3, EP300, EPB41L4A, EPCAM, EPDR1, EPHB3, EPOP,
F13A1, FAM117B, FAM241B, FAM24A, FAM24B, FAM53B, FBXO41, FCHO1, FGF11, FHIT, FIGN, FMNL3, FOXO1, FOXQ1, FRAS1, GALNT12, GALNT14, GARIN5A, GDPD1, GGT1, GGT2P, GGT3P, GGTLC1, GGTLC2, GGTLC3,
GLB1L3, GOLT1A, GPC4, GPR153, GPRC5C, GUCY1A1, HELZ2, HERC6, HES6, HLA-DRB1, HLA-DRB3, HLA-DRB4, HLA-DRB5, HNF1B, HOGA1, HOXA1, HOXB3, HOXB5, HOXB6, HOXB7, HOXB8, HOXB9, HOXD1, HOXD9, HPGD,
HS3ST1, HSD17B7, HSPA2, IFIH1, IGDCC4, IGFBPL1, IGSF3, IKZF4, IL16, IL17RD, ILDR1, INA, INCA1, ITGA1, ITGB6, ITPR1, ITPR2, ITPR3, KCND1, KCNH1, KCNJ16, KCNMB3, KCNMB4, KCNS3, KCTD13,
KCTD4, KIAA1958, KIFC2, KIRREL1, KLC4, KLHL3, KLK5, KRT80, L1CAM, LAIR1, LAIR2, LAMA3, LAMB3, LARGE1, LLGL2, LPAR2, LPAR6, LRATD2, LRP4, LRRC8B, LRRN4, LSMEM1, LYG1, LYL1, MAL2,
MAP3K13, MAP7, MARCHF9, MBD6, MBOAT1, MED12, MFAP3L, MFSD6, MINDY4, MMP7, MOBP, MPZL3, MSLN, MTSS1, MX1, MX2, MYL11, MYO18A, MYO1D, MYO5C, MYOM2, MYRF, N4BP3, NAA16, NACC1,
NANOS1, NATD1, NEFL, NFRKB, NHSL1, NLRP3, NOG, NPFFR2, NRBP2, OAS1, ODAPH, OGFRL1, OLFM1, OR11L1, OR51D1, PAK6, PANK1, PAPLN, PAQR7, PARD3B, PARP11, PASK, PAX2, PCED1B, PDE10A,
PDE6B, PDZD2, PDZK1IP1, PHYHD1, PIK3C2B, PKD2L2, PKDCC, PKLR, PLBD1, PLEK2, PLEKHG1, PLEKHG3, PLEKHH2, PLEKHM3, PM20D2, PMEL, PPFIA2, PROM1, PRRG2, PSD4, PTCHD1, PTHLH, PTPRD, QPCTL, RAB20,
RAB36, RAD9A, RALGAPA2, RAPGEF3, RASAL1, RASAL3, RASSF2, RAVER1, REC8, RETREG1, RHPN2, RHPN2P1, RIMKLA, RIN3, RNASEL, RNF180, RNF214, RPS6KA1, RPS6KL1, RTN4RL1, SAA1, SAA2, SACK1C, SACK1H, SALL1,
SALL2, SATB2, SBK1, SCAPER, SEMA6A, SEMA6D, SENP8, SERPING1, SFMBT1, SHC2, SHISA9, SIK1, SIPA1L2, SLC16A12, SLC22A15, SLC24A5, SLC37A1, SLC44A3, SLC45A4, SLX4IP, SNX10, SOCS2, SP2, SP9, SPAG1,
SPSB1, SPTBN2, SSC4D, ST14, STARD9, STXBP2, SYNE4, SYT12, SYT13, SYTL2, SYTL3, TACSTD2, TBC1D16, TBC1D8, TBX1, TCIM, TGFA, THNSL2, TLE1, TLL1, TLL2, TMCC3, TMEM139, TMEM140, TMEM144,
TMEM79, TMEM81, TMEM86A, TNF, TNFAIP2, TNFSF10, TNK1, TOGARAM2, TRAPPC9, TRIM55, TRIM62, TSPAN12, TSTD1, TTC9, TTLL3, TUBB4A, TVP23A, UBN2, UGT2B10, UGT2B11, UGT2B15, UGT2B17, UGT2B28, UGT2B4, UGT2B7,
USP20, VAMP8, VAV3, VMAC, VSTM2L, WNT10A, WNT4, WNT7B, WWOX, YPEL1, ZBED3, ZBTB22, ZC3H6, ZFHX2, ZNF117, ZNF2, ZNF235, ZNF296, ZNF354B, ZNF382, ZNF436, ZNF490, ZNF496, ZNF595, ZNF667,
ZNF708, ZNF709, ZNF716, ZNF718, ZNF726, ZNF728, ZNF732, ZNF780A, ZNF90, ZNRF3, ZPLD1, ZSWIM4

Set: PMC5918774-13287 2018 864 MOESM2 ESM.xls-sheet-hREPC AND AF MSC AND UM51 MSC
Study: PMC5918774
